Gene list: H3K36me3 Duodenum Mucosa
Species: Homo sapiens
Database: Enrichr library Epigenomics Roadmap HM ChIP-seq
Set type: genes marked by a histone modification in a cell type, from ChIP-seq
Resource: http://www.roadmapepigenomics.org/

Genes (163):
ABCG5, ABCG8, ABHD16B, ACACB, ACP2, ADAMTS13, AGER, AGRP, ALDOB, ALKBH4, B3GALT5, BACH1, BNIPL, CCDC125, CD164, CD27, CLDN4, CNPY2, CYB561D1, DNAJB7, DNASE1, DYRK1B, EEF1G, EIF2B4, ELMO3,
ENDOU, EXOC3L4, EXOSC4, F2RL2, FERMT3, FHDC1, GABRR2, GMPPB, GPR52, HUS1B, IGFLR1, IRF9, KDM6B, LPAR6, LRP5, LRRC37A, LRRC37A2, LRRC37A3, LRRC37B, LRRTM2, LRWD1, MAP3K2, MATN1, MIR103A1, MIR103A2,
MIR107, MIR135A1, MIR144, MIR146A, MIR186, MIR190A, MIR195, MIR221, MIR222, MIR23A, MIR24-2, MIR26A2, MIR26B, MIR27A, MIR302B, MIR302C, MIR3064, MIR30B, MIR30C1, MIR31, MIR328, MIR339, MIR374B, MIR421, MIR429,
MIR451A, MIR451B, MIR590, MIR671, MIR877, MIRLET7D, MRPL50, MSMP, MT1X, MT2A, MVP, MZB1, NAA38, NPR2, NR1H3, NRTN, NUMBL, OGG1, OR10AD1, PCDHGA5, PDCD11, PHF3, PIK3C2A, PLEKHG4, PMM2,
POU5F2, PRKD3, PRMT7, PRSS48, PTPRA, R3HDM2, RAB5C, RAD54L2, RAPGEF2, RC3H1, REC8, RPL13A, RPS15A, RPUSD4, SACK1E, SCARF1, SDHD, SF3B4, SHANK2, SIPA1L1, SIPA1L2, SIRAL1, SLC13A3, SLC30A1, SLC41A2,
SNORA62, SNORA64, SNORD123, SNORD32A, SNORD33, SNORD34, SNX17, SYNPO, SYT5, TAS2R3, TIAM2, TIMM8B, TMEM214, TRAK1, TRPV1, UTP14A, UTP14C, ZC3H10, ZGLP1, ZMAT2, ZNF117, ZNF189, ZNF486, ZNF490, ZNF506,
ZNF595, ZNF679, ZNF708, ZNF716, ZNF718, ZNF722, ZNF726, ZNF728, ZNF732, ZNF735, ZNF90, ZNHIT2, ZRANB1
